microRNA family: miR-490-3p (seed AACCUGG)
Species: Homo sapiens
Database: TargetScanHuman 8.0
Description: Members: hsa-miR-490-3p CAACCUGGAGGACUCCAUGCUG
Method: default predictions from seed matches in 3' UTRs; a lower score predicts stronger repression

Cumulative weighted context++ score -0.4 or lower (15):
CD63 COMMD10 FKBP14 GABRB1 HNRNPA1 PIP4K2B PLAGL1 PLPBP PPCDC PPME1 PPP4R2 SLC49A3 TMOD3 TNKS2 VDAC1

Score from -0.4 to -0.2 (64):
- RNPS1 (RNA binding protein with serine rich domain 1)
- RAB14 (RAB14, member RAS oncogene family)
- ZC3H10 (zinc finger CCCH-type containing 10)
- MAP7 (microtubule associated protein 7)
- PGBD5 (piggyBac transposable element derived 5)
- RBM12 (RNA binding motif protein 12)
- SP5 (Sp5 transcription factor)
- PRPF38A (pre-mRNA processing factor 38A)
- KDM7A (lysine demethylase 7A)
- ERGIC3 (ERGIC and golgi 3)
- SMIM3 (small integral membrane protein 3)
- MAML2 (mastermind like transcriptional coactivator 2)
- P3H2 (prolyl 3-hydroxylase 2)
- CPM (carboxypeptidase M)
- AHCTF1 (AT-hook containing transcription factor 1)
- IL1RAP (interleukin 1 receptor accessory protein)
- VCF1 (VCP nuclear cofactor family member 1)
- PCBP1 (poly(rC) binding protein 1)
- RUNX1T1 (RUNX1 partner transcriptional co-repressor 1)
- ITSN1 (intersectin 1)
- CCDC180 (coiled-coil domain containing 180)
- AKIRIN2 (akirin 2)
- CAND1 (cullin associated and neddylation dissociated 1)
- HNRNPA2B1 (heterogeneous nuclear ribonucleoprotein A2/B1)
- AURKA (aurora kinase A)
- YPEL2 (yippee like 2)
- AC010441.1
- KIAA1671 (KIAA1671)
- CLOCK (clock circadian regulator)
- STAG2 (STAG2 cohesin complex component)
- GABPA (GA binding protein transcription factor subunit alpha)
- CACNA1H (calcium voltage-gated channel subunit alpha1 H)
- PCBP2 (poly(rC) binding protein 2)
- COPS5 (COP9 signalosome subunit 5)
- TMED2 (transmembrane p24 trafficking protein 2)
- SLC6A6 (solute carrier family 6 member 6)
- RPRD1A (regulation of nuclear pre-mRNA domain containing 1A)
- EOGT (EGF domain specific O-linked N-acetylglucosamine transferase)
- PCDH17 (protocadherin 17)
- BMAL1 (basic helix-loop-helix ARNT like 1)
- KCNK7 (potassium two pore domain channel subfamily K member 7)
- SHANK2 (SH3 and multiple ankyrin repeat domains 2)
- MBD6 (methyl-CpG binding domain protein 6)
- SLC39A14 (solute carrier family 39 member 14)
- ALS2 (alsin Rho guanine nucleotide exchange factor ALS2)
- AL021546.6
- CREBZF (CREB/ATF bZIP transcription factor)
- SOWAHB (sosondowah ankyrin repeat domain family member B)
- RAB11FIP1 (RAB11 family interacting protein 1)
- MDGA2 (MAM domain containing glycosylphosphatidylinositol anchor 2)
- GATC (glutamyl-tRNA amidotransferase subunit C)
- AP1S1 (adaptor related protein complex 1 subunit sigma 1)
- RSRC2 (arginine and serine rich coiled-coil 2)
- PHC1 (polyhomeotic homolog 1)
- STT3A (STT3 oligosaccharyltransferase complex catalytic subunit A)
- PAPOLA (poly(A) polymerase alpha)
- RNF207 (ring finger protein 207)
- SCN4B (sodium voltage-gated channel beta subunit 4)
- SLC1A3 (solute carrier family 1 member 3)
- HMGA2 (high mobility group AT-hook 2)
- QTMAN (queuosine-tRNA mannosyltransferase)
- ZC3H6 (zinc finger CCCH-type containing 6)
- UBA2 (ubiquitin like modifier activating enzyme 2)
- PRR3 (proline rich 3)

Score weaker than -0.2, or not scored (157):
SLC25A16, GRM5, EI24, TOGARAM2, EIF4E3, GABRB3, SETBP1, URB1, B4GALT1, GOLGA7B, FOXO1, EIF2AK1, ANKRD52, KCNC3, ZNF830, LUC7L, SCRT2, CSNK1G3, UBE2QL1, MOB1B, LRRC14, SPATS2, TEAD3, HIPK2, NR2C2,
DR1, SLC38A4, TBC1D20, NEUROG2, MAPK1, TFAM, ERC2, YWHAE, KCNK15, PAPPA, CNOT7, AP5M1, HEMK1, MBD5, SHB, NUP37, MAP2, AVL9, CIC, PRPH2, MTUS2, KMT2C, CTTNBP2NL, PPP6C, PBRM1,
SLC38A12, CPD, PTPN12, NAA40, SLCO2B1, KPNA4, FKBP4, NUFIP2, AGO1, AZIN1, FAM135B, TNRC6C, TMEM67, EMSY, SCO1, MEF2D, SORL1, TTC31, KLHL24, PDP2, DDX17, FAM76A, NRIP3, DENND1A, HNRNPA3,
BACH2, ADIPOR2, SACK1F, TAOK1, AKIRIN1, TET3, GFRA2, LDLRAD2, GOLPH3L, RIMS4, NDST1, SIT1, BCL2L13, TET2, TAF1D, SMARCD1, KLF13, IST1, GAL3ST3, STXBP6, LRCH3, TNPO2, SBNO1, NEUROD2, RXRB,
HDAC2, ACER3, COBL, NUCKS1, SLAIN2, WWC3, ZNF207, ARFGEF1, PRXL2B, POU3F2, WWC2, TMEM170B, PPP1R18, RNF115, NCBP3, TERF2, MAN2A1, BTAF1, ZNF395, PHETA2, KCND3, TMEM178B, CTDSP2, PIAS4, PSMD11,
CHRDL1, GPAT4, SPOUT1, SPATS2L, DIP2A, UBIAD1, ZNF280C, CSF1, NRIP1, HIC2, FBXL20, ANKRD40, TGFBR1, RASAL2, ZFHX3, CLIP2, MUC19, ALX4, MSI1, CDC73, MRPS18B, KPNB1, ONECUT2, AL590483.1, GOSR1,
BCLAF3, SPECC1, NUMBL, GNAI3, CTBP2, PEX26, CADM1
